Organism: Homo sapiens
Source: miEAA, GO Annotations indirect mature

microRNAs (30):
- hsa-miR-23b-3p
- hsa-miR-6817-3p
- hsa-miR-548ar-3p
- hsa-miR-548o-3p
- hsa-miR-548av-3p
- hsa-miR-603
- hsa-miR-548f-3p
- hsa-miR-548e-3p
- hsa-miR-548az-3p
- hsa-miR-26b-3p
- hsa-miR-1323
- hsa-miR-330-3p
- hsa-miR-548a-3p
- hsa-miR-23a-3p
- hsa-miR-23c
- hsa-miR-362-3p
- hsa-miR-7-1-3p
- hsa-miR-302c-5p
- hsa-miR-5688
- hsa-miR-8485
- hsa-miR-329-3p
- hsa-miR-495-3p
- hsa-miR-552-5p
- hsa-miR-3941
- hsa-miR-6835-3p
- hsa-miR-527
- hsa-miR-130a-5p
- hsa-miR-7-5p
- hsa-miR-518a-5p
- hsa-miR-7-2-3p

microRNA set: cardiolipin synthase (CMP-forming) (GO:0043337)
